# Megakaryocyte nucleus hyperlobulation

Organism: Homo sapiens
Source: Human Phenotype Ontology gene annotations

The presence of megakaryocytes in the bone marrow whose nuclei are more lobulated than expected for the size of the nucleus.

Genes with this phenotype in their diseases (6):
- SH2B3 (SH2B adaptor protein 3): Essential thrombocythemia (ORPHA:3318, very frequent)
- TET2 (tet methylcytosine dioxygenase 2): Essential thrombocythemia (ORPHA:3318, very frequent)
- CALR (calreticulin): Essential thrombocythemia (ORPHA:3318, very frequent)
- MPL (MPL proto-oncogene, thrombopoietin receptor): Essential thrombocythemia (ORPHA:3318, very frequent)
- JAK2 (Janus kinase 2): Essential thrombocythemia (ORPHA:3318, very frequent)
- TP53 (tumor protein p53): Essential thrombocythemia (ORPHA:3318, very frequent)

Identifier: HP:0031388
Parent terms: is a Abnormal megakaryocyte morphology
